Organism: Homo sapiens
Source: TISSUES (Jensen lab), knowledge channel; confidence from 1 to 5
Aspect: BrendaTissueOBO

Genes annotated directly: confidence 4, UniProtKB-RC (27):
ASH1L, ATAD1, ATAD3A, ATP6V1F, ATRIP, C14orf93, CBFA2T3, CRMP1, EPCAM, FAM76B, FOS, GUF1, HOXB7, HTR1A, HUNK, KIF14, KIF16B, KMT2A, NUDT6, PRRC2B, RPS27A, TARS1, TRAF3IP3, UBA52, UBB,
UBC, XPA

Term: non-small cell lung cancer cell
A general term comprising all lung carcinomas except small cell carcinoma, and including adenocarcinoma of the lung, large cell carcinoma, and squamous cell carcinoma.
Identifier: BTO:0002058
Parent terms: is a bronchogenic carcinoma cell
Child terms with annotated genes: lung adenocarcinoma cell (27)
